Organism: Homo sapiens
Source: Enrichr
Each entry lists genes read from a pathway figure of a published paper.

HTR1B, HTR2C, ADRB2, CLOCK, ATF4 (PMC2953449 F3)
TGFB1, SMAD3, PDGFRB, PDGFRA, CCN2, TGFBR2 (PMC4796284 F1)
RHEB, FUNDC1, PGAM5, OGT, ULK1 (PMC4754720 F4)
IRF1, STAT1, IRF2, CIITA, JAK1, USF1, JAK2 (PMC479700 F1)
GSK3B, WNT7A, LRP6, AXIN2, LEPR (PMC4797366 F3)
GSK3B, SHH, SMO, TSC2, TSC1, MTOR (PMC2745891 F6)
TGM2, BECN1, CDKN1A, TP53, SQSTM1, ATG5, ATG12 (PMC4798945 F7)
SMAD3, SMAD2, TRAF6, CD28, GATA3, MTOR, TGFBR1, FOXP3 (PMC4799835 F3)
USP8, USP2, PCSK9, HMGCR, LDLR, MARCHF6 (PMC4903173 F1)
IRS1, RHEB, PTEN, TSC2, TSC1, GRB10, RICTOR, MTOR (PMC4800296 F1)
GLDC, PSAT1, SHMT2, SHMT1, PHGDH, PSPH (PMC4800996 F2)
INS2, APC, NR1D1, FN1, F2, INS (PMC4801359 F2)
SOX2, STAT3, LIF, LIFR, NANOG (PMC4802755 F1)
MECP2, ARC, RHEB, BDNF, UBE3A, PTEN (PMC4803542 F1)
NOTCH3, NOTCH4, NOTCH1, NOTCH2, NTM (PMC6657611 F2)
RHEB, TFEB, BNIP3, TSC2, ULK1, TSC1, HIF1A (PMC4803799 F3)
TRAF5, FAS, TRADD, FADD, TRAF2, BID (PMC4804493 F3)
RIPK3, XIAP, TNF, MLKL, RIPK1 (PMC4805512 F1)
CERS4, CERS5, CERS6, KDSR, CERS1, CERS2, CERS3 (PMC4807283 F1)
AR, SRC, EGF, VDR, CXCR1, CTLA4, GRB2, MTOR (PMC4807882 F3)
SSB, PARP1, POLM, BRCA1, BRCA2 (PMC3057180 F1)
SMAD3, SMAD2, CDK7, MAL, CAR14, BUB3, SKP2, CA14 (PMC5750119 F9)
ATF2, RELA, JUN, KEAP1, FOS, BAX, BID, TLR4 (PMC4809260 F2)
GSK3B, NANOG, FRS2, GRB2, FGF4 (PMC4809369 F4)
SMAD3, SMAD2, SMAD4, NANOG, NODAL (PMC4809369 F6)
TH, TRA, ELL, TRAF6, TAB3, MMUT, TRAF2, GNE (PMC6137129 F8)
IL22, IL21, IL6, IL22B, IL18 (PMC7290669 F4)
MYD88, RHEB, MAL, TRAF6, IRF3, PTEN, PDK1 (PMC3075579 F4)
PTH, DLX5, FGD1, CDC42, RUNX2 (PMC4461888 F2)
LATS2, LATS1, TAFAZZIN, MST1, SAV1 (PMC4811021 F1)
PTEN, TGFA, TSC2, HRAS, EPOR, CRAT (PMC2424294 F2)
POMC, ARC, TH, NPY, AGRP (PMC4811984 F6)
IL6, PTER, CTSL, CTSK, IFNG (PMC4812115 F5)
RAP2B, TNIK, GIP, RASGRP2, MAP4K4 (PMC4812151 F2)
RHEB, CCND1, TP53, PTEN, TSC1, MERTK, MDM2 (PMC4812578 F1)
IRS1, SMO, BCL2, IHH, PTEN, MTOR, IGF1R (PMC4813275 F1)
AR, SMAD2, SMAD4, TGFBR1, TGFBR2 (PMC4813390 F3)
BRD4, MAX, TRRAP, NUCLEOLIN, MYC (PMC4813636 F1)
LEF1, RHOA, JUN, APC, WIF1, NOTUM, SOST, CER1 (PMC5285348 F9)
FRAT1, GSK3B, APC, LRP6, LRP5, RUNX2 (PMC5364554 F9)

Collection: PFOCR Pathways 2023
